loss of vibrissae
Mus musculus, Mouse Genome Informatics, Mammalian Phenotype annotations of single-gene genotypes

inability to retain the stiff hairs that project from the face around the nose of most mammals, and which act as touch receptors

Identifier: MP:0001280
Synonyms: loss of contour hair; loss of sinus hair; loss of touch hair; loss of whiskers
Parent terms: is a abnormal vibrissa morphology

Genes whose perturbation gives this phenotype (6):
- Egfr (epidermal growth factor receptor): Egfr<wa2>/Egfr<Wa5> PMID:15366372
- Hr (Hr, lysine demethylase and nuclear receptor corepressor): Hr<m1Enu>/Hr<m1Enu> PMID:16455232; Hr<ba>/Hr<ba>
- Mpzl3 (myelin protein zero-like 3): Mpzl3<tm1(KOMP)Mbp>/Mpzl3<tm1(KOMP)Mbp> PMID:24531688
- Noa (Naruto Otsuka atrichia): Noa/Noa<+>
- Scarf1 (scavenger receptor class F, member 1): Scarf1<tm1Tkms>/Scarf1<tm1Tkms> PMID:23892722
- Tgm3 (transglutaminase 3, E polypeptide): Tgm3<tm1Sjo>/Tgm3<tm1Sjo> PMID:22496784
